VX-745
Homo sapiens, Probes & Drugs

Targets (4):
- MAPK11 (mitogen-activated protein kinase 11): biochemical pActivity 6.6
- MAPK12 (mitogen-activated protein kinase 12): biochemical pActivity 6.6
- MAPK13 (mitogen-activated protein kinase 13): biochemical pActivity 6.6
- MAPK14 (mitogen-activated protein kinase 14): biochemical pActivity 6.6
